# HOXC13 (homeobox C13)

Organism: Homo sapiens
Source: ChEA3 tissue library, other lower GI
Content: genes co-expressed with the factor in samples of this tissue

Co-expressed genes (300):
GJA8, IGFL1, CTD-2127O16.2, MAGEC2, CRIPTOP7, FLG, LEUTX, MAGEC1, TRIM49C, RP11-432M8.17, TRIM49, SUMO2P1, PRAMEF2, CLDN16, LRRN4, SSX1, RP11-432M8.11, MRPL45P1, TRIM49D1, CT47A7, KRT75, WFDC9, TRIM53AP, RP11-688H10.1, AC009237.17,
AC009238.7, SOSTDC1, OR2T3, FOXR2, MRGPRX1, CTC-459F4.7, TRIM43, CDH6, RP1-253B10.1, TRIM53BP, TRIM53CP, RP11-554D14.4, PRAMEF27, PRAMEF5, KRT6A, RP4-789D17.4, TRBV5-7, MARK2P5, AC093698.4, RP11-548K12.4, RP11-529A4.4, SPOCK2, TRBV7-4, IGFL1P1, CTC-432M15.3,
RP11-366M4.19, MAGEA11, RP11-554D14.3, SSX2, PRAMEF34P, EYA4, RP11-322L17.1, TRIM51BP, LONRF2P1, MAGEA12, AC002075.3, SOD2P1, OR13K1P, TRBV5-8, BCRP9, RP11-321E2.8, AP000705.6, OR2T2, RP4-775C13.3, MRPL49P2, CARS1P2, AC005758.1, PDSS1P2, AC009237.16, MYL7,
RP11-415I12.2, RP11-811I15.1, MBD3L2, TAF9P3, RP11-447G11.1, FKBP1AP2, RP11-807H22.6, GTF3AP2, UPK3B, GYG1P2, RP11-432M8.9, AMBN, ABLIM1, H2AC9P, HMGN1P17, PRAMEF12, TRBV5-4, RP11-698E18.1, UBTFL3, RP11-134E15.1, AC254944.1, KRTAP19-7, PRPF19P1, RARRES2P8, RP11-478L17.1,
SSU72L1, RP11-25D10.2, RP11-548B3.3, H2BW1, RP11-321E2.13, SBK2, MTND2P23, OR7E19P, WNT10A, SSU72L4, MBD3L3, KLK5, OR2T11, RP11-432M8.8, FSCB, TRBV7-7, OR5AW1P, KRT80, AC009238.8, FAT2, DHFRP1, CTB-161J7.2, CLDN1, TRBV17, PRDM13,
RP1-179P9.3, RP11-69L16.6, SNRPD2P2, PRAMEF8, AC104389.32, SLC6A15, GRIN2B, SLC48A1, GNG5B, SSU72L6, RP11-466C23.5, PDCL2, TENT5D, TRBV12-2, AC090774.2, TARDBPP1, RGS7, GPR45, TBX20, RP11-167P23.4, CTD-2535P7.2, PRAMEF4, RP11-1079J22.1, RP11-1324A7.2, RP11-476J6.1,
RP11-702C7.2, RP11-286B5.1, RP11-554D14.5, SELENOV, EPHA7, RP11-12D5.3, RP11-419C19.1, RP11-9G10.1, RP11-560I19.2, NDUFB4P9, RP11-123C21.1, SLC7A5, AKAP8P1, RP4-663N10.2, HIGD1AP15, RP11-547M24.1, MBD3L4, RP11-746M1.2, RP11-252I13.1, ACTN4, SSX2B, OVOL3, SLC38A8, NKX2-4, ALPK2,
MAGEA3, CTC-534B23.1, WFDC10A, RP11-548K12.10, OR51M1, TRBV12-5, AC000362.1, OR2G6, PPP4R3C, TEX36, RP11-188I24.1, WFDC13, ZNF619P1, GAL3ST3, FGF18, TRBV12-1, OR51B8P, AC006262.11, RP11-735A19.2, EPCIP, CALHM4, HMGN3P1, ANKRD1, OR2T34, SCGB1C2,
EMX1, CDH2, RPL31P61, RP11-536C10.26, GRID2, AC079741.2, PLK2, CPNE4, OR2W3, ZIC2, RP11-1113L8.6, LGALS14, RP5-1158E12.2, COL11A1, VIT, RNASEH1P2, OR10A3, RP11-50D9.4, OR11N1P, YWHAEP1, PRAMEF7, LL0XNC01-138C3.2, VN1R28P, RASSF8, RDH8,
HMGA1P7, ZIC5, ST13P14, RP11-321E2.10, RPSAP44, RP11-680E19.2, AC021876.4, SIGLEC30P, TRIM43B, BP-2171C21.5, PODXL, ZFP64P1, RP5-862P8.3, TRIM48, PIGCP2, PRAMEF14, CES5AP1, ZIC4, OR2T32P, AC009517.2, PCDHGC4, YBX1, CPA4, CTD-2311B13.10, RP11-561N12.2,
AC004006.2, TRBV7-8, UCHL1, CSE1L, APLP1, CTD-2515C13.1, ZIC1, SNRPBP1, KLF18, YPEL5P1, SERPINB12, ATP6V1E1P1, DLX4, RP11-731C17.1, RP11-480D4.4, ABCA4, C13orf42, PSMC1P4, LSM12P1, NMU, CRLS1, RP11-305F5.2, RP11-520B13.8, TENM2, RP5-1163L11.2,
UQCRBP2, CDK15, USP17L13, PCDHAC2, RP11-689E3.2, MAGEA6, RPL12P29, TAS2R40, RP11-198M15.1, OR5P1P, CAPNS1, POM121L2, RPS15AP18, ERBB4, RP11-241F15.5, CSRNP3, PCDHA12, OR1F1, NOX3, RP11-548K12.3, TMOD1, RP11-351I24.3, ISL1, RP1-186E20.1, DPRXP1
